congenital variant of Rett syndrome
Xenopus laevis, Alliance of Genome Resources disease annotations

A pervasive developmental disorder characterized by microcephaly, developmental delay, severe cognitive disabilities, early-onset dyskinesia and hyperkinetic movements, stereotypies, epilepsy, and cerebral malformation that has material basis in heterozygous mutation in the FOXG1 gene on chromosome 14q13, encoding forkhead box protein G1.

Identifier: DOID:0070657
Synonyms: atypical Rett syndrome; FOXG1 DISORDER; FOXG1-RELATED CONDITION; FOXG1-RELATED DISORDERS; FOXG1 syndrome; Rett syndrome, congenital variant
Parent terms: is a autosomal dominant disease; is a pervasive developmental disorder; is a Rett syndrome
Evidence codes: IEA electronic annotation

Associated genes (2):
- foxg1.L (forkhead box G1 L homeolog): implicated via orthology, IEA based on FOXG1 (Hsa)
- foxg1.S (forkhead box G1 S homeolog): implicated via orthology, IEA based on FOXG1 (Hsa)
